Gene set: ESS-1
Species: Homo sapiens
Database: Harmonizome dataset Sanger Dependency Map Cancer Cell Line Proteomics
Description: cell line derived from Other Sarcomas Tumour (Cell Model Passports, SIDM01043)
Link: https://cellmodelpassports.sanger.ac.uk/passports/SIDM01043
Set type: cell line
Association: gene-cell line associations by differential expression of genes across cell lines
Measurement: protein expression by mass spectrometry

Higher abundance (99):
FANCI, VPS13C, NDUFB2, TMEM167A, SRPRB, CXCL1, FBXO11, RAB31, MMP27, NHERF2, PDF, HSD17B7, DLGAP5, BIRC5, ARL8A, PLOD2, TREX1, NUP210, AFAP1, CDC42BPA, ABHD6, USF2, PPP1R18, NCLN, TMX4,
ACOT9, CRTC2, CEP295NL, TTK, SMURF1, THBS1, ZW10, DNLZ, NEDE, CDCP1, PRKD2, LOC105376797, RAB21, FLOT1, OBSL1, KIF22, ENOPH1, SGPP1, RPUSD3, PHIP, PARN, BTN2A1, SOD2, SEC61B, PLA2G4A,
HM13, FNDC3B, ANPEP, AMFR, SP100, NT5E, ERAP2, PPHLN1, DHX30, CPNE2, PPP6R2, NPHS1, POLR1E, AGAP3, LMNB2, CDH2, ZC3H18, RFT1, PURA, SERPINE2, PELP1, CDKAL1, ANKLE2, DCBLD1, AHCTF1,
AP1B1, TWSG1, CWC22, SURF2, CDC23, TXNDC15, MRPL3, ADPGK, CHST14, SUSD2, TAPBP, ARIH1, EXOC1, NUP153, HSD17B11, CLIP2, ZC3H7B, RAB7A, SETD1A, GTPBP3, NUB1, EMC10, MTNAP1, EVC2

Lower abundance (100):
- PPP6R1 (protein phosphatase 6 regulatory subunit 1)
- VPS41 (VPS41 subunit of HOPS complex)
- MAPK15 (mitogen-activated protein kinase 15)
- ERO1B (endoplasmic reticulum oxidoreductase 1 beta)
- EEFSEC (eukaryotic elongation factor, selenocysteine-tRNA specific)
- ZFAND6 (zinc finger AN1-type containing 6)
- TPRKB (TP53RK binding protein)
- TNFAIP8 (TNF alpha induced protein 8)
- TES (testin LIM domain protein)
- LRRC37A5P (leucine rich repeat containing 37 member A5, pseudogene)
- PFKM (phosphofructokinase, muscle)
- IMMT (inner membrane mitochondrial protein)
- MEA1 (male-enhanced antigen 1)
- GLUL (glutamate-ammonia ligase)
- INPPL1 (inositol polyphosphate phosphatase like 1)
- POLR1B (RNA polymerase I subunit B)
- NME1 (NME/NM23 nucleoside diphosphate kinase 1)
- EIF4E2 (eukaryotic translation initiation factor 4E family member 2)
- ID1 (inhibitor of DNA binding 1)
- MLLT1 (MLLT1 super elongation complex subunit)
- IRF2BP2 (interferon regulatory factor 2 binding protein 2)
- STAMBP (STAM binding protein)
- SNX9 (sorting nexin 9)
- VPS25 (vacuolar protein sorting 25 homolog)
- CASP7 (caspase 7)
- RNF114 (ring finger protein 114)
- THOC7 (THO complex subunit 7)
- TRAPPC4 (trafficking protein particle complex subunit 4)
- COX6B1 (cytochrome c oxidase subunit 6B1)
- IGBP1 (immunoglobulin binding protein 1)
- GAA (alpha glucosidase)
- LRIF1 (ligand dependent nuclear receptor interacting factor 1)
- TCF12 (transcription factor 12)
- KIF18A (kinesin family member 18A)
- EHBP1L1 (EH domain binding protein 1 like 1)
- ANKRD13A (ankyrin repeat domain 13A)
- DCK (deoxycytidine kinase)
- MTG1 (mitochondrial ribosome associated GTPase 1)
- NHLRC2 (NHL repeat containing 2)
- RANGRF (RAN guanine nucleotide release factor)
- TTLL12 (tubulin tyrosine ligase like 12)
- NMD3 (NMD3 ribosome export adaptor)
- PSMG1 (proteasome assembly chaperone 1)
- YWHAB (tyrosine 3-monooxygenase/tryptophan 5-monooxygenase activation protein beta)
- UBR5 (ubiquitin protein ligase E3 component n-recognin 5)
- SUMO2 (small ubiquitin like modifier 2)
- ASF1B (anti-silencing function 1B histone chaperone)
- DPP3 (dipeptidyl peptidase 3)
- TJAP1 (tight junction associated protein 1)
- CD300E (CD300e molecule)
- SYVN1 (synoviolin 1)
- SKAP2 (src kinase associated phosphoprotein 2)
- CHMP4A (charged multivesicular body protein 4A)
- ASPSCR1 (ASPSCR1 tether for SLC2A4, UBX domain containing)
- UBE2L6 (ubiquitin conjugating enzyme E2 L6)
- C1orf159 (chromosome 1 open reading frame 159)
- WDHD1 (WD repeat and HMG-box DNA binding protein 1)
- DNM3 (dynamin 3)
- PTRHD1 (peptidyl-tRNA hydrolase domain containing 1)
- OCLN (occludin)
- GSPT2 (G1 to S phase transition 2)
- FLAD1 (flavin adenine dinucleotide synthetase 1)
- SAAL1 (serum amyloid A like 1)
- SF3A2 (splicing factor 3a subunit 2)
- PPP2R5C (protein phosphatase 2 regulatory subunit B'gamma)
- CPSF2 (cleavage and polyadenylation specific factor 2)
- PRKRIP1 (PRKR interacting protein 1)
- RPP30 (ribonuclease P/MRP subunit p30)
- ECSIT (ECSIT signaling integrator)
- BCL7C (BAF chromatin remodeling complex subunit BCL7C)
- NIPBL (NIPBL cohesin loading factor)
- ABAT (4-aminobutyrate aminotransferase)
- STAG2 (STAG2 cohesin complex component)
- TPMT (thiopurine S-methyltransferase)
- COX6A1 (cytochrome c oxidase subunit 6A1)
- TMSB4Y (thymosin beta 4 Y-linked)
- ACAT2 (acetyl-CoA acetyltransferase 2)
- TYMS (thymidylate synthetase)
- NELFA (negative elongation factor complex member A)
- BLVRB (biliverdin reductase B)
- SRA1 (steroid receptor RNA activator 1)
- NUBP1 (NUBP iron-sulfur cluster assembly factor 1, cytosolic)
- NPEPPS (aminopeptidase puromycin sensitive)
- CSTF2 (cleavage stimulation factor subunit 2)
- TIMM8A (translocase of inner mitochondrial membrane 8A)
- MDP1 (magnesium dependent phosphatase 1)
- BDH2 (3-hydroxybutyrate dehydrogenase 2)
- SRMS (src-related kinase lacking C-terminal regulatory tyrosine and N-terminal myristylation sites)
- PQBP1 (polyglutamine binding protein 1)
- AP1S1 (adaptor related protein complex 1 subunit sigma 1)
- CDA (cytidine deaminase)
- NEK9 (NIMA related kinase 9)
- AFG2B (AAA ATPase AFG2B)
- SLC67A1 (solute carrier family 67 member 1)
- CC2D1B (coiled-coil and C2 domain containing 1B)
- ADK (adenosine kinase)
- TIA1 (TIA1 cytotoxic granule associated RNA binding protein)
- TCN1 (transcobalamin 1)
- ARPP19 (cAMP regulated phosphoprotein 19)
- HOOK1 (hook microtubule tethering protein 1)
